GO term: leading edge membrane
Species: Sus scrofa
Database: Gene Ontology annotations
Description: The portion of the plasma membrane surrounding the leading edge of a motile cell.
Identifier: GO:0031256
Parent terms: is a cellular anatomical structure; part of plasma membrane; part of cell leading edge
Child terms with annotated genes: lamellipodium membrane (20); ruffle membrane (65); neuron projection membrane (34)
Aspect: cellular component
Evidence codes: IBA biological aspect of ancestor; IEA electronic annotation

Genes annotated directly (1):
- ARHGAP44 (Rho GTPase activating protein 44): is active in, IBA | located in, IEA

Genes annotated directly: located in, IEA (6):
AMPH CDC42 DOCK8 EPHA2 MYO1G SCIMP

Further genes annotated to more specific terms (110):
ABCA7, ADAM17, ADGRE3, ADGRV1, AIF1, AIF1L, AKAP5, ANTXR1, APC, APC2, APPL2, ARF4, ARHGEF2, ATP6AP2, BMX, CD44, CFL1, CHRNA7, CIB1, CIB3, CIB4, CLCN2, DAGLA, DIAPH1, DLC1,
DPP4, EEF1A1, EPB41L5, EPS8, EPS8L1, EPS8L2, ERBB2, FAM3D, FAP, FGR, GABRA1, GABRA3, GABRA4, GABRA5, GABRA6, GABRE, GABRG1, GABRG3, GPER1, HIP1R, ICAM5, IFIT5, ITGA5, ITGAV, ITGB1,
ITGB3, JCAD, KANK1, KCNB1, KCNC1, KCNC2, KCNC3, KCNC4, LAMP5, LOC100516957, LOC100518417, LOC110259331, MACF1, MPP2, MTMR9, MYO1C, MYO6, NCKAP1, NME1, OBSCN, PACSIN1, PACSIN2, PDPN, PDXP, PIP5K1A,
PLA2G4F, PLCG1, PLCG2, PLEK2, PLEKHO1, PLXND1, PPP1R9B, PSD, PSD2, PSD3, PTPRJ, RAB40B, RAP2A, RAP2B, RASGRP2, RHOA, RIGI, RIPOR2, ROBO2, SGCE, SH3BGRL3, SH3YL1, SHISA7, SHISA8, SHISA9,
SPRY2, SPTBN1, SRC, SYNE2, SYNJ2, TESC, TRPV1, USH2A, VASP, WWC1
